Gene list: OVK-18
Species: Homo sapiens
Database: Harmonizome dataset COSMIC Cell Line Gene Mutation Profiles
Description: A immortal human ovary-derived fibroblast cell line cell that has the characteristics: Human cell line derived from ovarial cancer, subclone of RCB2535. TKG0323 (Deposited from Tohoku Univ.). (Cell Line Ontology, CLO_0051452)
Set type: cell line
Association: gene-cell line associations by mutation of gene in cell line
Measurement: gene mutation by data aggregation

Genes (2229):
AAAS, AADAT, AASDHPPT, ABCA1, ABCA12, ABCA13, ABCA3, ABCA5, ABCA9, ABCB11, ABCB5, ABCC12, ABCC5, ABCC6, ABCC9, ABCF1, ABCG1, ABI3BP, ABLIM2, ABTB1, ACAA1, ACACB, ACAD11, ACAN, ACCS,
ACCSL, ACHE, ACTR1A, ACTR3, ACTRT1, ACVR1B, ADAD2, ADAM12, ADAM15, ADAM18, ADAM21, ADAM23, ADAM28, ADAMTS1, ADAMTS12, ADAMTS15, ADAMTS16, ADAMTS20, ADAMTS6, ADAMTSL1, ADAMTSL4, ADCY1, ADCY10, ADCY2, ADGRA1,
ADGRA2, ADGRA3, ADGRD1, ADGRE1, ADGRF1, ADGRG4, ADGRG6, ADH1A, ADH1B, ADK, ADRA1D, ADRA2A, ADRB2, ADRM1, AFF1, AFG2A, AHCTF1, AHDC1, AHNAK, AHNAK2, AHR, AIRE, AKAP13, AKAP9, AKNA,
AKNAD1, AKR7A2, ALAS2, ALDH18A1, ALDH1L1, ALDH3A1, ALDH8A1, ALG12, ALG6, ALG8, ALG9, ALKBH1, ALMS1, ALOX12, ALOX5AP, ALOXE3, ALPK1, ALPK2, AMER1, AMER2, AMFR, AMMECR1, AMZ1, ANAPC1, ANK2,
ANK3, ANKAR, ANKDD1A, ANKLE1, ANKRD13C-DT, ANKRD18B, ANKRD24, ANKRD27, ANKRD30A, ANKRD30B, ANKRD35, ANKRD36, ANKRD36C, ANKRD55, ANKS1B, ANO1, ANO2, ANO5, ANTXR2, AOAH, AOX1, AP1S2, APAF1, APBB1, APOA5,
APOB, APOBEC1, ARAF, ARAP3, ARB2A, ARFGAP3, ARFGEF1, ARFGEF3, ARHGAP31, ARHGAP33, ARHGAP35, ARHGAP39, ARHGAP42, ARHGAP5, ARHGAP6, ARHGDIG, ARHGEF15, ARHGEF16, ARHGEF18, ARHGEF3, ARID1A, ARID4A, ARID5B, ARMC2, ARPC1A,
ARPC2, ARPC5L, ARRDC3, ARRDC5, ART3, ASAH2, ASB17, ASB6, ASCC3, ASIC1, ASPHD1, ATAD2B, ATF6, ATF6B, ATG2A, ATM, ATOSA, ATOX1, ATP13A2, ATP1A3, ATP2B2, ATP2B4, ATP2C1, ATP5MC2, ATP6V1A,
ATP6V1C1, ATP8B1, ATPSCKMT, ATR, ATRN, ATRNL1, ATXN3, ATXN7, ATXN7L1, AXDND1, AXIN2, B3GALT2, B3GNT4, BACH1, BAG3, BAIAP2, BARD1, BAZ1B, BAZ2A, BBS10, BCAM, BCAN, BCAR3, BCAS1, BCL11A,
BCL2L12, BCLAF1, BCOR, BCORL1, BDP1, BEND2, BEND7, BHLHE40, BICRA, BID, BIRC6, BLTP1, BLTP2, BLTP3A, BMP7, BMPR1A, BMPR2, BMS1, BNIP1, BOD1L1, BOLL, BRAP, BRD10, BRD2, BRD7,
BRF2, BRI3BP, BRIP1, BRWD3, BSN, BTAF1, BTBD19, BTK, C1QBP, C1RL, C2CD2L, C2CD5, C6, C9, CA13, CABIN1, CABP1, CACNA1A, CACNA1B, CACNA1D, CACNA1E, CACNA1G, CACNA1H, CACNA2D1, CACNB2,
CACYBP, CADM4, CALML3, CAMSAP1, CAMSAP2, CAMSAP3, CAND2, CANT1, CAPN2, CAPN5, CARD10, CASKIN2, CASR, CAST, CATSPER4, CATSPERD, CBLB, CBLL2, CBR1, CCDC124, CCDC141, CCDC175, CCDC33, CCDC38, CCDC39,
CCDC73, CCDC74B, CCDC8, CCDC83, CCDC86, CCDC87, CCDC88A, CCDC88B, CCN3, CCN6, CCNB3, CCND1, CCNJL, CCR3, CCR9, CCSER2, CCT8L2, CD109, CD163L1, CD1C, CD300E, CD4, CD81, CDC40, CDC42BPB,
CDH13, CDH23, CDH5, CDHR1, CDK13, CDK18, CDK3, CDKN2AIP, CDR2, CDRT4, CDX2, CEACAM3, CEACAM5, CECR2, CEL, CELSR1, CELSR3, CEMIP, CENPE, CENPF, CENPL, CENPQ, CEP112, CEP120, CEP152,
CEP162, CEP250, CEP295, CEP350, CEP63, CERS5, CETN3, CFAP43, CFAP46, CFAP70, CFHR1, CFHR5, CFI, CFP, CHAMP1, CHD3, CHD5, CHD7, CHIT1, CHL1, CHML, CHPF2, CHRD, CHRM1, CHRM3,
CHRNE, CHRNG, CHST5, CHTOP, CIC, CILK1, CIMIP2B, CKAP2L, CKMT2, CLASP2, CLASRP, CLCN3, CLCN6, CLCNKB, CLEC16A, CLEC1A, CLMN, CLNK, CLRN3, CLSTN3, CLTB, CLTC, CMIP, CNGB3, CNNM1,
CNPY4, CNST, CNTLN, CNTN1, CNTN4, CNTN6, CNTNAP4, COBL, COG1, COIL, COL15A1, COL19A1, COL1A2, COL20A1, COL23A1, COL2A1, COL4A1, COL4A4, COL4A5, COL4A6, COL5A1, COL5A2, COL5A3, COL6A1, COL6A6,
COL7A1, COL8A1, COL8A2, COP1, COPS6, CORO7, CPD, CPEB2, CPED1, CPM, CPNE1, CPT1B, CPXM2, CR1, CR2, CRACD, CREB3L3, CREBBP, CRHR1, CRIM1, CRIP2, CRIPTO, CRTC2, CRYBG1, CRYBG2,
CSDC2, CSF3R, CSMD1, CSMD3, CSNK1A1, CSPG5, CSPP1, CST1, CSTF2T, CTAGE1, CTBP1, CTCF, CTDSPL2, CTHRC1, CTIF, CTNNA3, CTNNB1, CTNNBL1, CTNS, CTRB2, CTTNBP2, CUL2, CUL4B, CUL9, CUX1,
CWC27, CWF19L2, CXCL14, CYB5R3, CYFIP1, CYFIP2, CYLC1, CYP21A2, CYP24A1, CYP27C1, CYP4A22, CYP4B1, CYP4F3, CYP4V2, CYP4Z1, D2HGDH, DAAM2, DAB2, DAGLA, DAXX, DCAF13, DCHS1, DCHS2, DCLRE1A, DCLRE1C,
DCP1B, DCST2, DCT, DDI2, DDR1, DDR2, DDX11, DDX25, DDX27, DDX43, DDX50, DDX52, DDX60L, DEAF1, DENND1B, DENND4A, DENND4B, DENND5A, DGAT1, DGKB, DHX32, DHX33, DHX36, DHX37, DIAPH2,
DIP2C, DKK3, DLC1, DLEC1, DLG3, DLG4, DLGAP4, DLL1, DMBT1, DMD, DMPK, DMRT2, DMTF1, DMWD, DMXL2, DNAAF19, DNAH11, DNAH17, DNAH7, DNAH8, DNAH9, DNAJA4, DNAJC10, DNAJC14, DNAJC5G,
DNAJC6, DNAJC7, DNM1L, DNMBP, DNMT1, DOCK1, DOCK10, DOCK11, DOCK9, DOK6, DOLK, DOP1A, DPP4, DPYD, DRC5, DSCAML1, DSG1, DST, DUOXA1, DUSP14, DYNC1I2, DYNC2LI1, DYNLT4, DYRK1B, DYRK3,
DYSF, ECD, ECPAS, ECT2L, EDC4, EDEM2, EDEM3, EDIL3, EDN3, EEA1, EEF2K, EFHD2, EGF, EGFL8, EGR3, EIF2AK4, EIF2B4, EIF2D, EIF2S1, EIF2S2, EIF3A, EIF3D, EIF3E, EIF3L, EIF4E1B,
EIF4G3, EIF5B, ELAPOR2, ELFN1, ELK4, ELMO1, ELOA2, ELP1, EML2, ENO4, ENPP3, ENPP7, ENTPD1, ENTPD8, EP400, EPB41L3, EPG5, EPHA10, EPHA2, EPHA5, EPHB1, EPHX1, EPPK1, EPS8, ERBB3,
ERCC6, ERICH6B, ERN1, ERN2, ERP27, ESRRB, ETV3, ETV6, EVC2, EXD3, EXO1, EXOC2, EXOC8, EXOSC7, EYA1, EZH1, F10, F5, F8, FAM133A, FAM135A, FAM178B, FAM8A1, FAM90A1, FAM91A1,
FANCC, FANCE, FANCM, FASN, FAT1, FAT2, FAT3, FAT4, FBH1, FBLN7, FBN2, FBN3, FBXL12, FBXO21, FBXO28, FBXO7, FBXO9, FBXW4, FBXW5, FCMR, FCRL4, FCRLB, FDX2, FDXACB1, FDXR,
FEZ2, FEZF2, FFAR2, FGD1, FHOD3, FIGN, FILIP1, FLAD1, FLCN, FLG, FLG2, FLNA, FLNB, FLT1, FLVCR1, FMNL2, FMO2, FMO3, FMO6P, FN1, FNDC1, FOXG1, FOXO3, FPGS, FRA10AC1,
FREM1, FRG1, FRMD4A, FRMPD2, FRY, FSCN3, FSD1, FSHR, FSTL5, FTCD, FTSJ1, FTSJ3, FUT7, FUT9, FZD1, FZD2, FZR1, G3BP2, GABBR2, GABPA, GABRG1, GABRP, GABRQ, GADD45A, GADL1,
GAGE1, GAK, GAN, GANAB, GAPDHS, GAPVD1, GARNL3, GARS1, GART, GAS2L2, GATAD2B, GATM, GBE1, GBF1, GBP6, GCK, GCLC, GCN1, GCNA, GCSH, GDF11, GDI1, GDPD2, GGA2, GHITM,
GHR, GIGYF1, GIGYF2, GIMAP4, GIMAP8, GINS4, GLB1L2, GLT8D1, GLYATL1, GLYR1, GMIP, GNAO1, GNG13, GOLGA3, GOLGA6C, GOLGA8F, GON4L, GPAA1, GPATCH4, GPATCH8, GPR137B, GPR137C, GPR157, GPR158, GPR22,
GPR4, GPR50, GPR61, GPR65, GPRC5A, GPSM2, GPX1, GRAMD1B, GREB1, GRHL1, GRHPR, GRIA1, GRIA2, GRID2, GRIK2, GRIN2D, GRK1, GRM2, GRM4, GRM5, GRM7, GRM8, GSAP, GSE1, GSK3A,
GTF2H1, GTF3C1, GTF3C5, GTPBP1, GTPBP10, GTPBP4, GUCY1B1, GUK1, GULP1, GYPE, H1-6, H2BC18, H2BC21, H2BW2, H3C11, HAL, HAPLN3, HAS1, HAUS3, HAUS8, HCAR3, HCN1, HCRTR2, HEATR5B, HEG1,
HELLS, HELZ, HEPH, HERC1, HERC2, HERC3, HES1, HEY2, HFM1, HHATL, HIC1, HIF1A, HIF3A, HIGD1C, HIP1, HIVEP1, HLA-B, HLA-C, HLX, HMCN1, HMGN1, HMX3, HOOK2, HOOK3, HOXA1,
HOXC5, HP, HPS4, HRC, HSD17B14, HSD17B6, HSD17B7, HSP90AB1, HSPA4L, HSPA5, HSPA6, HSPG2, HSPH1, HTR4, HTR7, HUNK, HYDIN, IBTK, ICAM5, ICE1, ICOS, ID1, IDO1, IFI35, IFIH1,
IFIT1B, IFIT3, IFITM1, IFITM2, IFNA7, IFT57, IGF1, IGF2R, IGFALS, IGHMBP2, IGSF10, IGSF22, IGSF3, IHH, IKBKB, IL17RC, IL17REL, IL18, IL1RN, IL2RG, INPP5D, INPP5J, INSR, INTS1, INTS14,
INTS3, INTS6, IP6K3, IQGAP3, IQSEC1, IQSEC3, IRAG1, IRAK3, IRAK4, IRF2BPL, IRF6, IRF8, IRS4, ISCA1, ISM1, ITGA1, ITGA2, ITGA6, ITGA9, ITGAD, ITGAL, ITGAX, ITGB4, ITGB5, ITGBL1,
ITIH3, ITK, ITLN2, ITPKB, IZUMO1, IZUMO1R, JADE3, JAK2, JAKMIP3, JAM2, JARID2, JKAMP, JMJD1C, JPH1, JPH4, KATNIP, KBTBD6, KCNA4, KCNE1, KCNH7, KCNJ16, KCNK15, KCNMA1, KCNQ1, KCNT2,
KCNU1, KCNV2, KCTD1, KCTD13, KCTD19, KCTD6, KDM1B, KDM3B, KDM4B, KDM4C, KDM6A, KEAP1, KIAA0408, KIAA0930, KIAA1549, KIAA1614, KIAA1671, KIF14, KIF17, KIF1A, KIF1B, KIF24, KIF26A, KIF26B, KIF27,
KIF6, KIFBP, KIRREL3, KL, KLC1, KLC2, KLHL17, KLHL24, KLHL30, KLHL32, KLHL40, KLHL5, KLK14, KMT2C, KMT2D, KRAS, KRR1, KRT13, KRT14, KRT16, KRT20, KRT24, KRT31, KRT35, KRT40,
KRT6A, KRT7, KRT71, KRT74, KRT75, KRT82, KRTAP10-12, KRTAP10-2, KRTAP10-7, KRTAP16-1, KRTAP27-1, KRTAP4-12, KRTAP5-7, KRTAP9-2, KRTAP9-9, KSR2, KTN1, KYAT1, L3MBTL2, LAMA1, LAMA3, LAMA4, LAMA5, LAMB2, LAMC2,
LAP3, LARGE1, LARP1, LARP7, LAS1L, LCMT2, LCOR, LCORL, LCP2, LEMD1, LEO1, LHX1, LHX2, LILRA1, LILRA6, LILRB2, LIMA1, LIMD1, LIMD2, LIMS2, LIN7C, LINGO3, LIPK, LMLN, LMNA,
LMO2, LMO7, LMOD2, LMTK2, LMX1A, LONP2, LOXHD1, LOXL4, LRBA, LRFN2, LRIT1, LRP1, LRP3, LRP5, LRPPRC, LRRC14B, LRRC32, LRRC36, LRRC38, LRRC52, LRRC55, LRRC66, LRRC71, LRRC8A, LRRIQ1,
LRRK1, LRRK2, LRRN2, LTBP2, LTBR, LY96, LYST, LYZL1, MACF1, MAGEB17, MAGEC3, MAGEE1, MAGI3, MAMSTR, MAP10, MAP1B, MAP2, MAP2K3, MAP3K1, MAP3K19, MAP3K5, MAP3K9, MAP4, MAP4K1, MAP4K2,
MAP7D1, MAPK13, MAPK8IP2, MAPK8IP3, MAPRE3, MARK2, MAST2, MAST4, MASTL, MATR3, MBD3, MBD5, MCM3AP, MCM6, MCM9, MCMDC2, MCOLN2, MCTP2, MDC1, MDGA1, MDGA2, ME3, MED13, MED23, MED9,
MEF2D, MEGF6, MEGF8, MEIS1, MEP1B, MET, METAP2, METTL1, METTL21C, METTL22, MFAP3L, MFN1, MFSD6L, MGAT5, MIA2, MIA3, MIB1, MICAL2, MID1, MIGA1, MIGA2, MINDY1, MIS18BP1, MITD1, MKRN2,
MKS1, MLF2, MLLT1, MMP10, MMP14, MMP19, MMP25, MMS22L, MNAT1, MOG, MOGS, MON1A, MON2, MORC1, MORC2, MORN3, MOV10, MPHOSPH9, MPL, MPO, MPV17L2, MRE11, MRGPRX2, MRI1, MROH2A,
MRPL14, MRPL4, MS4A14, MSL2, MSLN, MT1F, MTERF4, MTHFSD, MTMR3, MTNR1A, MTNR1B, MTOR, MTRF1, MUC1, MUC12, MUC16, MUC19, MUC2, MUC4, MUC5AC, MUC5B, MUC6, MUCL3, MUS81, MUSK,
MVP, MXRA5, MYBBP1A, MYBL1, MYCBP2, MYCBPAP, MYCT1, MYEF2, MYF5, MYH10, MYH11, MYH14, MYH15, MYLK, MYLK2, MYO10, MYO15A, MYO16, MYO1C, MYO3A, MYO5B, MYO5C, MYO6, MYO9B, N4BP2L1,
N4BP2L2, NAA15, NAA35, NAALADL2, NAB1, NALCN, NAPEPLD, NAPSA, NAV1, NAV2, NBEA, NBEAL1, NBEAL2, NBPF6, NBR1, NCAN, NCAPD2, NCAPH, NCBP1, NCDN, NCLN, NCOA3, NCOA6, NDRG4, NDST2,
NDUFA9, NDUFS1, NDUFS3, NDUFV3, NEDD9, NEIL1, NEIL3, NEK1, NEK3, NELFCD, NENF, NFASC, NFAT5, NFE2L1, NFKBID, NHERF1, NIBAN2, NINL, NIPA2, NIPAL3, NIT1, NKTR, NKX6-2, NLGN2, NLGN4X,
NLRC3, NLRP1, NLRP8, NMB, NMUR1, NNT, NOC2L, NOD1, NOD2, NODAL, NOL8, NONO, NOP56, NOS3, NOSTRIN, NOTCH4, NOX5, NPC1L1, NPFFR2, NR0B1, NR1D1, NR1H2, NR1H4, NR3C2, NR4A3,
NRG1, NRIP1, NRP1, NSD2, NT5C1B, NT5DC1, NT5DC2, NTF3, NTPCR, NTRK3, NUDC, NUDT22, NUDT6, NUDT9, NUP210L, NUP58, NUP88, NUP98, NWD1, NXPH4, OBSCN, OCA2, OGFOD2, OIP5, OLAH,
OLFM4, OLR1, ONECUT2, OPA1, OPLAH, OPN4, OR10H2, OR10J3, OR10V1, OR10Z1, OR1A1, OR1B1, OR1L4, OR2G3, OR2K2, OR2L8, OR2M4, OR2M5, OR4A13P, OR4F5, OR4K15, OR4M1, OR4N4, OR51A7, OR51E1,
OR52M1, OR5AN1, OR5B3, OR5M3, OR6C2, OR6C65, OR6F1, OR6P1, OR6S1, OR7A17, OR7C1, OR8H3, OSBPL10, OSBPL11, OSBPL7, OSBPL9, OSR2, OSTN, P2RY10, P2RY13, PABPC3, PADI3, PAK6, PAPOLG, PAPPA2,
PAPSS1, PAQR4, PARD3B, PARP1, PARP2, PARP3, PASD1, PATJ, PAX3, PBXIP1, PCDH18, PCDH19, PCDH7, PCDH9, PCDHA12, PCDHA13, PCDHA2, PCDHA3, PCDHA7, PCDHB10, PCDHB16, PCDHB18P, PCDHB3, PCDHB7, PCDHGA1,
PCDHGA6, PCDHGA7, PCDHGB2, PCDHGB4, PCGF3, PCLO, PCNT, PCNX1, PCOLCE2, PDCD11, PDE1A, PDE5A, PDE6C, PDE8A, PDHA2, PDLIM2, PDXP, PDZD2, PDZD8, PDZRN4, PEAK1, PEG3, PEX10, PEX2, PFKFB4,
PGAP6, PGBD1, PGBD3, PGGHG, PGK2, PGPEP1L, PHC1P1, PHC2, PHC3, PHF3, PHKB, PI4KA, PI4KB, PIAS2, PIEZO2, PIGB, PIK3C2B, PIK3CB, PIK3R1, PIK3R2, PIK3R3, PIK3R4, PIK3R5, PIKFYVE, PITPNM3,
PITX1, PIWIL3, PKD1, PKD1L1, PKD1L3, PKDCC, PKHD1L1, PKN1, PLA2G1B, PLA2G4E, PLA2R1, PLB1, PLCE1, PLCG2, PLCH2, PLCL1, PLD3, PLEKHB2, PLEKHG1, PLEKHG2, PLEKHH1, PLOD2, PLPPR4, PLXNB1, PLXNB2,
PLXNC1, PMF1, PML, PNPLA1, PODNL1, POGK, POLD1, POT1, POTEF, POU2AF1, POU2F1, POU4F1, PPARGC1A, PPEF2, PPFIA3, PPFIBP2, PPIE, PPIF, PPIL6, PPM1E, PPP1R15B, PPP1R21, PPP1R3A, PPP2R1B, PPP2R2A,
PPP2R2B, PPP3CA, PPP6R3, PPRC1, PPTC7, PRAF2, PRAG1, PRAMEF1, PRCD, PRDM16, PRDM5, PRDM9, PRELID1, PRELID3B, PREX2, PRG2, PRICKLE3, PRIM2, PRIMA1, PRKACG, PRKCB, PRKCZ, PRKN, PRND, PRODH2,
PROX1, PROZ, PRP4K, PRPF6, PRPF8, PRR5-ARHGAP8, PRRC1, PRRC2C, PRRG1, PRRT1, PRSS21, PRSS27, PRSS50, PRUNE1, PSEN2, PSG3, PSMA4, PSMD1, PSME4, PTCD1, PTEN, PTGFRN, PTH2R, PTPN11, PTPN13,
PTPN21, PTPRC, PTPRD, PTPRF, PTPRJ, PTPRK, PTPRR, PTPRZ1, PUM1, PVRIG, PWWP3B, PXDNL, PXMP4, PYGL, PYGM, PYHIN1, PYROXD1, PYROXD2, QARS, RAB11FIP5, RAB22A, RAB39B, RAB3GAP1, RABGAP1, RABGEF1,
RABL6, RAD17, RAD51AP2, RAD9A, RALGDS, RAPH1, RARS1, RASSF5, RASSF9, RBBP4, RBFOX2, RBM14, RBM15B, RBM17, RBM20, RBM33, RBM46, RBMX, RBMXL3, RBP3, RCBTB1, RCC2, RCOR2, RD3, RDM1,
RELB, RELCH, RELN, RELT, REPIN1, REPS1, REPS2, RET, RETSAT, REV3L, REXO1, RFC1, RFWD3, RFX1, RGL1, RGL2, RGP1, RGS12, RGS3, RGS9BP, RHCE, RHOT1, RIGI, RIMS2, RINT1,
RIPK2, RNASEL, RNF111, RNF133, RNF169, RNF183, RNF19A, RNF20, RNF220, RNF6, RNGTT, RNPEP, ROBO1, ROPN1, ROR2, RORC, RP2, RPIA, RPL22, RPL3L, RPRD2, RPS16, RPS9, RRAGA, RRBP1,
RREB1, RSF1, RSPH10B, RSPH4A, RTEL1, RTF1, RTL4, RTN2, RTN4R, RUFY4, RWDD3, RXFP1, RXFP4, RXRA, RYK, RYR3, S100A9, S1PR2, S1PR4, SACK1C, SACK1E, SACM1L, SACS, SALL4, SAMD15,
SARDH, SATB2, SBF2, SBNO1, SCAF1, SCAF4, SCCPDH, SCD5, SCGB2A2, SCGN, SCLT1, SCN11A, SCNN1B, SDK1, SDK2, SEC11A, SEC16A, SEC16B, SEL1L2, SEL1L3, SELENBP1, SELL, SELP, SEMA3A, SEMA3G,
SEMA4A, SEMA4D, SEMA6C, SENP1, SEPTIN7, SERPINB1, SETBP1, SETD2, SETMAR, SF3B6, SFSWAP, SFXN3, SGCE, SGIP1, SGK1, SGO1, SGSM2, SGTA, SH3BGRL3, SH3BP2, SH3PXD2A, SH3RF2, SHANK2, SHC1, SHC4,
SHCBP1, SHCBP1L, SHKBP1, SHMT2, SHPRH, SHROOM3, SIGLEC12, SIK2, SIMC1, SIN3B, SIPA1L2, SIRT4, SKA2P1, SKIC2, SKIC3, SKOR1, SLC10A1, SLC10A7, SLC13A4, SLC14A1, SLC14A2, SLC15A2, SLC16A1, SLC16A11, SLC16A14,
SLC18A1, SLC18A3, SLC22A11, SLC22A15, SLC23A2, SLC24A5, SLC25A13, SLC25A17, SLC25A24, SLC25A31, SLC25A33, SLC25A38, SLC27A4, SLC27A5, SLC27A6, SLC29A2, SLC29A4, SLC2A10, SLC2A2, SLC34A1, SLC34A2, SLC34A3, SLC35A4, SLC36A2, SLC37A1,
SLC38A12, SLC38A2, SLC39A12, SLC39A6, SLC3A2, SLC41A1, SLC43A2, SLC44A3, SLC44A5, SLC48A1, SLC4A3, SLC4A7, SLC5A12, SLC5A5, SLC6A1, SLC6A13, SLC6A20, SLC8A2, SLC9A4, SLC9A6, SLC9A7, SLC9A8, SLC9B2, SLC9C1, SLCO1A2,
SLCO1C1, SLFN5, SLIT1, SLIT2, SLITRK3, SLTM, SLX4, SMAD2, SMARCA1, SMARCA2, SMARCA4, SMARCC1, SMC3, SMC4, SMC6, SMG7, SMG8, SMOX, SMPD1, SMR3A, SMTN, SMUG1, SMURF1, SMYD2, SMYD4,
SNAP47, SNRNP48, SNURF, SNX19, SNX30, SNX9, SOBP, SOCS1, SOCS3, SOCS6, SORCS1, SOX2, SOX6, SPAG5, SPARC, SPARCL1, SPATA31B1P, SPATA31D1, SPATA31D4, SPATA31F1, SPEG, SPEN, SPHKAP, SPOCK1, SPPL2C,
SPRYD7, SPTA1, SPTAN1, SPTBN2, SPTBN5, SPTLC2, SRCAP, SRFBP1, SRGAP1, SSBP2, SSBP4, SSU72, SSUH2, SSX3, ST14, ST3GAL1, ST3GAL5, ST6GALNAC4, ST6GALNAC6, STAB1, STAB2, STAG3, STEAP4, STIL, STK16,
STRADA, STT3B, STX18, SULT1B1, SUN1, SUN2, SUPT5H, SUSD4, SV2A, SVIL, SYF2, SYN1, SYNE1, SYNE2, SYNM, SYNPO2, SYNPO2L, SYT10, SYT16, SYT2, SZT2, TAB2, TACC2, TACR2, TAF1,
TAF1D, TAF1L, TAF2, TAFAZZIN, TAGAP, TAGLN2, TANC2, TAPBP, TARDBP, TARS1, TAS1R1, TAS1R2, TASP1, TATDN3, TAX1BP1, TBC1D2, TBC1D25, TBC1D8, TBC1D8B, TBCC, TBCK, TBKBP1, TBR1, TBX19, TBX3,
TBX5, TCERG1L, TCF12, TCF25, TCP11L2, TDRD3, TDRD5, TDRD6, TEKT1, TEKTL1, TEP1, TES, TESK2, TET2, TEX10, TEX15, TEX261, TEX264, TFB1M, TFG, TFPI2, TG, TGIF1, TGIF2, TGM2,
THADA, THAP3, THBS2, THBS4, THOC1, TIA1, TIE1, TIGD2, TIMM17B, TIMP4, TKTL1, TLCD1, TLE1, TLK2, TLL1, TLN2, TLR1, TM2D1, TM6SF2, TMC2, TMEM107, TMEM108, TMEM131, TMEM132A, TMEM14B,
TMEM161B, TMEM181, TMEM212, TMEM219, TMEM51, TMEM52B, TMEM67, TMEM91, TMEM94, TMEM97, TMPRSS11A, TMPRSS7, TMPRSS9, TMTC2, TMX2, TNFAIP3, TNFRSF10D, TNFRSF8, TNFSF11, TNKS2, TNRC6B, TNRC6C, TOGARAM2, TOM1L1, TOMM40,
TOP2B, TP53, TP53BP2, TP53INP1, TPCN1, TPP2, TPPP3, TPR, TRADD, TRAF2, TRAF7, TRAPPC6A, TRAPPC8, TRAPPC9, TRDMT1, TRIM13, TRIM17, TRIM21, TRIM28, TRIM32, TRIM52, TRIM59, TRIM62, TRIO, TRIP11,
TRPC4AP, TRPC5, TRPC7, TRPM2, TRPV4, TRPV5, TRRAP, TSC2, TSKS, TSPAN13, TSPAN3, TSPAN6, TSPOAP1, TSSK2, TTBK2, TTC14, TTC21B, TTC28, TTC39A, TTC7B, TTK, TTLL13, TTLL8, TTLL9, TTN,
TUBA1C, TUBA3C, TUBA3E, TUBA8, TUBB3, TUBGCP3, TULP3, TULP4, TUT7, TXNIP, TXNRD2, TYR, TYW3, UACA, UBAP2L, UBE2S, UBE4B, UBFD1, UBL3, UBN1, UBQLN2, UBR1, UBR5, UBTD1, UBTF,
UCP2, UCP3, UFM1, UGT2A1, UGT2B28, UGT3A2, UGT8, UHRF1, ULK3, UMOD, UNC13B, UNC13C, UNC5D, UPK3A, UQCRC1, UROC1, USH1C, USH2A, USP11, USP13, USP19, USP22, USP26, USP34, USP39,
USP4, USP40, USP42, USP47, USP48, UTP14A, UTP14C, UTP18, UVSSA, VAT1L, VAX2, VEGFB, VIPR2, VN1R4, VPS13C, VPS16, VPS35, VPS8, VWCE, WASF2, WASF3, WASHC2C, WBP1, WBP4, WDFY1,
WDR17, WDR24, WDR33, WDR36, WDR44, WDR45B, WDR55, WDR6, WDR62, WDR64, WDR7, WDR72, WDR81, WDR91, WNK1, WNK2, WNK3, WRAP53, WRN, WSCD2, WTAP, XIRP1, XKR6, XPO5, XRN1,
XXYLT1, XYLT2, ZBED4, ZBTB1, ZBTB16, ZBTB20, ZBTB35, ZBTB39, ZBTB45, ZC3H10, ZC3H11A, ZC3H13, ZC3H6, ZCCHC24, ZCWPW1, ZDHHC7, ZDHHC8, ZFAND4, ZFC3H1, ZFHX3, ZFHX4, ZFP57, ZFP82, ZFPL1, ZFYVE16,
ZFYVE19, ZFYVE27, ZIK1, ZIM2, ZKSCAN1, ZMIZ1, ZMYM2, ZMYM6, ZNF160, ZNF165, ZNF17, ZNF175, ZNF217, ZNF219, ZNF224, ZNF234, ZNF26, ZNF263, ZNF264, ZNF280D, ZNF285, ZNF286A, ZNF3, ZNF30, ZNF326,
ZNF329, ZNF337, ZNF33A, ZNF354B, ZNF365, ZNF395, ZNF396, ZNF407, ZNF417, ZNF440, ZNF462, ZNF479, ZNF491, ZNF496, ZNF518B, ZNF529, ZNF549, ZNF566, ZNF568, ZNF570, ZNF574, ZNF585B, ZNF592, ZNF606, ZNF609,
ZNF616, ZNF618, ZNF625, ZNF627, ZNF644, ZNF652, ZNF654, ZNF667, ZNF672, ZNF687, ZNF696, ZNF721, ZNF737, ZNF746, ZNF749, ZNF791, ZNF792, ZNF821, ZNF835, ZNF839, ZNF841, ZNF850, ZNFX1, ZNG1A, ZSCAN1,
ZSCAN12, ZSCAN18, ZSWIM3, ZW10
